Therapeutic Target Database, clinical trial target

Drugs by highest clinical status
Phase 2: INCAGN01876
Phase 1/2: INCAGN1876 (agonist); TRX-518
Phase 1: MK-4166; REGN6569; AMG 228; TRX518; ASP1951

Function: Seems to be involved in interactions between activated T-lymphocytes and endothelial cells and in the regulation of T-cell receptor-mediated cell death. Mediated NF-kappa-B activation via the TRAF2/NIK pathway. Receptor for TNFSF18.
Class: Cytokine receptor
Synonyms: UNQ319/PRO364; Tumor necrosis factor receptor superfamily member 18; Glucocorticoid-induced TNFR-related protein; GITR; CD357; AITR
Gene: TNFRSF18
Target: Activation-inducible TNFR family receptor (TNFRSF18)
